Organism: Homo sapiens
Source: TransmiR v3, ChIP-seq

Level 1: binding at a predicted promoter (6):
hsa-mir-12136, hsa-mir-8089, hsa-mir-10401, hsa-mir-3648-1, hsa-mir-6724-3, hsa-mir-6724-1

Level 2: binding at a promoter supported by high-throughput data (1):
- hsa-mir-6866

Transcription factor: ZNF473 (zinc finger protein 473)
